microRNA: rno-miR-293-5p
Species: Rattus norvegicus
Database: miRDB v6.0
Method: targets predicted by MirTarget, scored from 50 to 100; a score above 80 is most likely real

Predicted targets, score 80 to 90 (35):
Scn7a, Kiaa0232, Ccdc8, Anks1b, Sike1, Pcmtd1, Kdm5a, Ccl2, Sec24a, Rhpn2, Actbl2, Ubxn2b, Srsf3, Coa3, Zkscan1, Selenof, Zcrb1, Rexo1, Etv1, Zfp644, Ces1d, Acvr1b, Krit1, Tp63, Tpbg,
Col9a1, Shroom3, Sox2, Erbb2, Cnot6l, Eaf2, Glb1, Uspl1, Rnf216, Chp1

Predicted targets, score 90 to 100 (14):
- Afdn (afadin, adherens junction formation factor)
- Becn1 (beclin 1)
- Btg3 (BTG anti-proliferation factor 3)
- Cerk (ceramide kinase)
- Gxylt1 (glucoside xylosyltransferase 1)
- Msl3 (MSL complex subunit 3)
- Nexmif (neurite extension and migration factor)
- Pank3 (pantothenate kinase 3)
- Plagl1 (PLAG1 like zinc finger 1)
- Rcan2 (regulator of calcineurin 2)
- Spib (Spi-B transcription factor)
- Svbp (small vasohibin binding protein)
- Tm4sf1 (transmembrane 4 L six family member 1)
- Tslig2 (tRNA splicing ligase complex subunit 2)

Transcript models since retired from RefSeq, score 80 or more (1):
- NM_147142
